Organism: Homo sapiens
Source: TFLink, small- and large-scale evidence

Targets (8):
CALM1 GTPBP3 CALM2 ANO8 CALM3 YAP1 TOB2 EXOSC6

Transcription factor: ZNF837 (zinc finger protein 837)
